cellular response to angiotensin
Gallus gallus, Gene Ontology annotations

Any process that results in a change in state or activity of a cell (in terms of movement, secretion, enzyme production, gene expression, etc.) as a result of an angiotensin stimulus. Angiotensin is any of three physiologically active peptides (angiotensin II, III, or IV) processed from angiotensinogen.

Identifier: GO:1904385
Parent terms: is a cellular response to peptide hormone stimulus; is a response to angiotensin
Child terms with annotated genes: angiotensin-activated signaling pathway (10)
Aspect: biological process
Evidence codes: IEA electronic annotation

Genes annotated directly (2):
- NFKB1 (nuclear factor kappa B subunit 1): involved in, IEA
- SLC30A10 (solute carrier family 30 member 10): involved in, IEA

Further genes annotated to more specific terms (10):
- E1BVU0
- SRC (SRC proto-oncogene, non-receptor tyrosine kinase)
- AGTRAP (angiotensin II receptor associated protein)
- PLA2G5 (phospholipase A2 group V)
- ACTN2 (actinin alpha 2)
- AGTR1 (angiotensin II receptor type 1)
- CAV1 (caveolin 1)
- AGTR2 (angiotensin II receptor type 2)
- AHCYL1 (adenosylhomocysteinase like 1)
- AGT (angiotensinogen)
